Relations of Homo sapiens OGA in curated interaction databases, through Pathway Commons

OGA interacts with A2M (IntAct/BioGRID) [PMID 21163940]; ACYP2 (BioGRID) [PMID 33961781]; ARHGEF1 (BioGRID) [PMID 35831314]; BAP1 (BioGRID) [PMID 35446349]; BMT2 (IntAct/BioGRID) [PMID 28514442, 33961781]; C1QTNF9 (IntAct/BioGRID) [PMID 26186194, 28514442, 33961781]; C6 (HPRD) [PMID 16169070]; CAP1 (BioGRID) [PMID 22863883]; CAPZB (BioGRID) [PMID 35831314]; CBX8 (IntAct/BioGRID) [PMID 21282530]; CCNF (BioGRID) [PMID 36114006]; CCT7 (BioGRID) [PMID 35831314]; CCT8L2 (BioGRID) [PMID 33961781]; CDC37 (IntAct/BioGRID) [PMID 21163940, 22863883, 26344197]; CDK5RAP2 (IntAct) [PMID 35709258]; CEBPB (BioGRID) [PMID 35831314]; CEP19 (IntAct/BioGRID) [PMID 26638075]; CFTR (IntAct) [PMID 36012204]; CLPB (BioGRID) [PMID 26186194]; CNN2 (BioGRID) [PMID 35831314]; COX8A (BioGRID) [PMID 34079125]; CSNK1A1 (BioGRID) [PMID 35831314]; CSNK2B (IntAct/BioGRID) [PMID 21900206]; CYLD (IntAct/BioGRID) [PMID 19615732]; DHX9 (HPRD) [PMID 16169070].
OGA interacts with DIDO1 (BioGRID) [PMID 35831314]; DLST (BioGRID) [PMID 35831314]; DYNC1H1 (BioGRID) [PMID 35831314]; DYNC1LI1 (BioGRID) [PMID 35831314]; DYNC1LI2 (BioGRID) [PMID 35831314]; EIF4B (BioGRID) [PMID 35831314]; ELAVL1 (BioGRID) [PMID 19322201]; ELOA (BioGRID) [PMID 35831314]; EMC9 (IntAct/BioGRID) [PMID 28514442, 33961781]; EZR (IntAct/BioGRID) [PMID 29568061]; FBXO32 (BioGRID) [PMID 33462405]; FBXO43 (BioGRID) [PMID 34645483]; FKBP4 (BioGRID) [PMID 22863883]; FKBP5 (IntAct/BioGRID) [PMID 22863883, 25036637]; FMO5 (IntAct/BioGRID) [PMID 28514442, 33961781]; GEMIN5 (BioGRID) [PMID 35831314]; GFRA1 (BioGRID) [PMID 35831314]; GNS (BioGRID) [PMID 35831314]; GRIPAP1 (BioGRID) [PMID 35831314]; GSK3B (IntAct/BioGRID) [PMID 21900206]; GSPT1 (BioGRID) [PMID 35831314]; HAP1 (IntAct) [PMID 16169070]; HEATR6 (BioGRID) [PMID 35831314]; HINT1 (BioGRID) [PMID 33961781]; HNF4A (BIND) [PMID 14988562].
OGA interacts with HNRNPF (BioGRID) [PMID 35831314]; HNRNPH1 (BioGRID) [PMID 26760575]; HSP90AA1 (BioGRID) [PMID 22863883]; HSPA4L (BioGRID) [PMID 35831314]; IMPDH2 (BioGRID) [PMID 35831314]; IPO5 (BioGRID) [PMID 35831314]; IRF5 (BioGRID) [PMID 32494619]; ISG15 (BioGRID) [PMID 33961781]; JUP (BioGRID) [PMID 35831314]; KANSL3 (BioGRID) [PMID 31881804]; KIF5B (BioGRID) [PMID 35831314]; KLC1 (BioGRID) [PMID 35831314]; LACTB2 (IntAct/BioGRID) [PMID 26186194, 28514442, 33961781]; LGI1 (BioGRID) [PMID 33961781]; LINC02870 (BioGRID) [PMID 33961781]; LMBR1L (BioGRID) [PMID 31073040]; LRRC61 (BioGRID) [PMID 33957083]; LRRK2 (IntAct) [PMID 31046837]; MAGED2 (BioGRID) [PMID 22863883]; MAPT (IntAct) [PMID 35063084]; MAST1 (IntAct/BioGRID) [PMID 21163940]; MAX (BIND) [PMID 12808131]; MCM3 (BioGRID) [PMID 22863883]; MDM2 (IntAct) [PMID 20195357]; MYC (BIND/BioGRID) [PMID 12808131, 30415952].
OGA interacts with NAA40 (BioGRID) [PMID 33916271]; NTRK1 (BioGRID) [PMID 25921289]; NUDCD3 (IntAct) [PMID 25036637]; OGT (IntAct/BioGRID) [PMID 16434389, 16505006, 27705803]; OTUB1 (BioGRID) [PMID 35831314]; PARN (BioGRID) [PMID 35831314]; PAWR (BioGRID) [PMID 35831314]; PAXIP1 (BioGRID) [PMID 22990118]; PBK (BioGRID) [PMID 35831314]; PDIA4 (BioGRID) [PMID 35831314]; PITHD1 (BioGRID) [PMID 26344197]; PPARGC1A (BioGRID) [PMID 34298689]; PPP1R18 (IntAct/BioGRID) [PMID 26186194, 28514442, 33961781]; PPP1R7 (BioGRID) [PMID 35831314]; PPP3CA (BioGRID) [PMID 35831314]; PRKAR1A (IntAct/BioGRID) [PMID 31980649]; PRKN (BioGRID) [PMID 35256949]; PSAP (BioGRID) [PMID 35831314]; PSEN2 (BioGRID) [PMID 21163940]; PSMB7 (BioGRID) [PMID 35831314]; PTPN11 (BioGRID) [PMID 35831314]; QKI (BioGRID) [PMID 33961781]; RAD50 (BioGRID) [PMID 35831314]; RBM8A (BioGRID) [PMID 35831314]; RBMX (BioGRID) [PMID 35831314].
OGA interacts with RICTOR (BioGRID) [PMID 35973513]; RIDA (IntAct/BioGRID) [PMID 28514442, 33961781]; RNF213 (BioGRID) [PMID 35831314]; RNF32 (IntAct/BioGRID) [PMID 21163940]; SAP30BP (BioGRID) [PMID 33961781]; SEC23IP (BioGRID) [PMID 35831314]; SIN3A (BioGRID) [PMID 16505006]; SLC25A47 (BioGRID) [PMID 33961781]; SLK (BioGRID) [PMID 35831314]; SNX1 (BioGRID) [PMID 35831314]; SOCS2 (BioGRID) [PMID 28883622]; SPAG5 (IntAct) [PMID 16169070]; ST13 (BioGRID) [PMID 35831314]; STN1 (IntAct/BioGRID) [PMID 26186194, 28514442, 33961781]; TAF1 (BIND) [PMID 12808131]; TAF6 (BioGRID) [PMID 35831314]; TES (BioGRID) [PMID 28378594]; TIPARP (BioGRID) [PMID 35439318]; TOP3B (BioGRID) [PMID 34709727]; TP53 (IntAct/BioGRID) [PMID 28319083, 32807901]; TPM1 (BioGRID) [PMID 22863883]; TPM3 (BioGRID) [PMID 22863883]; TRIM14 (BioGRID) [PMID 29053956]; TRIM28 (BioGRID) [PMID 35831314]; TRIM67 (BioGRID) [PMID 36215168].
OGA interacts with USP48 (BioGRID) [PMID 35831314]; XPO7 (IntAct) [PMID 29748336]; ZRANB1 (BioGRID) [PMID 35944360].